COMPARTMENTS Curated Protein Localization Evidence Scores
Organism: Homo sapiens
Source: Harmonizome
protein subcellular localization evidence scores by manual literature curation

axonal spine: EEA1, GRIA1, SLC9A6
  A spine that originates from the axon, usually from the initial segment. (Gene Ontology, GO_0044308)
ap-5 adaptor complex: AP5Z1
  An AP-type membrane coat adaptor complex that in humans consists of beta5, zeta, mu5 and sigma5 subunits and is found associated with membranes in the endosomes; it is not clear whether AP-5 forms clathrin coats in vivo. (Gene Ontology, GO_0044599)
spots complex: SPTLC1, ORMDL3
  A multiprotein complex at least composed of serine palmitoyltransferases and ORM proteins (known as ORMDL proteins in mammals and other higher vertebrates) that plays a key role in sphingolipid homeostasis. (Gene Ontology, GO_0035339)
inhibin a complex: INHA, INHBA
  Heterodimeric hormone composed of an inhibin alpha subunit complexed with an inhibin beta-A subunit. (Gene Ontology, GO_0043512)
brca2-mage-d1 complex: BRCA2
  A heterodimeric protein complex formed of BRCA2 and MAGE-D1; may mediate the synergistic activities of the two proteins in regulating cell growth. (Gene Ontology, GO_0033593)
grb2-sos complex: KHDRBS1
  A protein complex that contains Grb2 and the guanine nucleotide exchange factor Sos (or an ortholog thereof, such as mSos1), and is involved in linking EGFR activation to the p21-Ras pathway. (Gene Ontology, GO_0070618)
u2-type post-mrna release spliceosomal complex: TFIP11, GCFC2
  A spliceosomal complex that is formed following the release of the spliced product from the post-spliceosomal complex and contains the excised intron and the U2, U5 and U6 snRNPs. (Gene Ontology, GO_0071008)
integrin alphaiib-beta3 complex: TSPAN32
  An integrin complex that comprises one alphaIIb subunit and one beta3 subunit. (Gene Ontology, GO_0070442)
tap complex: TAP1, TAP2
  A heterodimer composed of the subunits TAP1 and TAP2 (transporter associated with antigen presentation). Functions in the transport of antigenic peptides from the cytosol to the lumen of the endoplasmic reticulum. (Gene Ontology, GO_0042825)
elongin complex: ELOB
  A transcription elongation factor complex that suppresses RNA polymerase II pausing, and may act by promoting proper alignment of the 3'-end of nascent transcripts with the polymerase catalytic site. Consists of a transcriptionally active Elongin A subunit (abut 100 kDa)and two smaller Elongin B (about 18 kDa) and Elongin C (about 15 kDa)subunits. (Gene Ontology, GO_0070449)
nascent polypeptide-associated complex: NACA, NACA3P
  A heterodimeric protein complex that can reversibly bind to ribosomes, and is located in direct proximity to newly synthesized polypeptide chains as they emerge from the ribosome. (Gene Ontology, GO_0005854)
brca1-bard1 complex: BARD1, BRCA1
  A heterodimeric complex comprising BRCA1 and BARD1, which possesses ubiquitin ligase activity and is involved in genome maintenance, possibly by functioning in surveillance for DNA damage. (Gene Ontology, GO_0031436)
cerf complex: CECR2, SMARCA1
  An ISWI complex that contains an ATPase subunit of the ISWI family (specifically SNF2L in mammals, which contain two ISWI homologs) and a CECR2 homolog. In mammals, CERF is involved in regulation of transcription from RNA polymerase II promoters. (Gene Ontology, GO_0090537)
gpi-anchor transamidase complex: GPAA1, PIGS, PIGT, PIGU, PIGK
  An enzyme complex which in humans and yeast consists of at least five proteins; for example, the complex contains GAA1, GPI8, PIG-S, PIG-U, and PIG-T in human, and Gaa1p, Gab1p, Gpi8p, Gpi16p, and Gpi17p in yeast. Catalyzes the posttranslational attachment of the carboxyl-terminus of a precursor protein to a GPI-anchor. (Gene Ontology, GO_0042765)
ku70:ku80 complex: XRCC5, XRCC6
  Heterodimeric protein complex composed of a 70 kDa and a 80 kDa subunit, binds DNA through a channel formed by the heterodimer. Functions in DNA double stranded break repair, chromosome maintenance, transcription regulation, V(D)J recombination, and activation of DNA-PK. (Gene Ontology, GO_0043564)
tsc1-tsc2 complex: TSC1, TSC2
  A protein complex consisting of at least tumerin and hamartin; its formation may regulate hamartin homomultimer formation. The complex acts as a GTPase activating protein (GAP) for the small GTPase (Rheb), and inhibits the TOR signaling pathway. (Gene Ontology, GO_0033596)
nuclear pericentric heterochromatin: CBX5, CBX3, NCAPD3, ESCO2
  Nuclear heterochromatin that is located adjacent to the CENP-A rich centromere 'central core' and characterized by the modified histone H3K9me3. (Gene Ontology, GO_0031618)
glycine cleavage complex: GCSH
  A protein complex that catalyzes the reversible oxidation of glycine. In E. coli, it has four components: dihydrolipoamide dehydrogenase, glycine dehydrogenase (decarboxylating), lipoyl-GcvH-protein and aminomethyltransferase, also known as L, P, H, and T. (Gene Ontology, GO_0005960)
signal peptidase complex: SPCS1, SPCS2, SPCS3
  A protein complex that is located in the endoplasmic reticulum membrane and cleaves the signal sequence from precursor proteins following their transport out of the cytoplasmic space. (Gene Ontology, GO_0005787)
aim2 inflammasome complex: PYCARD, CARD17P, AIM2, CASP4
  A protein complex that consists of AIM2, ASC, and caspase-1. AIM2 is a member of the HN-200 protein family that appears to be the sensor of cytosolic double-stranded DNA. (Gene Ontology, GO_0097169)
ferritin complex: FTL, FTH1
  A protein complex that binds iron and acts as a major iron storage system. Intracellular and extracellular ferritin complexes have different ratios of two types of ferritin monomer, the L (light) chain and H (heavy) chain. (Gene Ontology, GO_0070288)
laminin-10 complex: LAMB1, LAMA5, LAMC1
  A laminin complex composed of alpha5, beta1 and gamma1 polypeptide chains. (Gene Ontology, GO_0043259)
condensed nuclear chromosome outer kinetochore: PLK1, CCNB1, NDC80
  The region of a condensed nuclear chromosome kinetochore most external to centromeric DNA; this outer region mediates kinetochore-microtubule interactions. (Gene Ontology, GO_0000942)
serine-pyruvate aminotransferase complex: EEA1
  An enzyme complex that catalyzes the formation of hydroxypyruvate and alanine from serine and pyruvate. (Gene Ontology, GO_0005969)
integral component of cytoplasmic side of endoplasmic reticulum membrane: SPPL3, HM13, SPPL2A, SPPL2C, SPPL2B, PKD2
  The component of the endoplasmic reticulum membrane consisting of the gene products that penetrate only the cytoplasmic side of the membrane. (Gene Ontology, GO_0071458)
cytosolic proteasome complex: PSMC5, PSMC4, IDE
  A proteasome complex found in the cytosol of a cell. (Gene Ontology, GO_0031597)
alphav-beta3 integrin-vitronectin complex: ITGA5, ITGB3, SEBOX
  A protein complex that consists of an alphav-beta3 integrin complex bound to vitronectin. (Gene Ontology, GO_0071062)
cul7-ring ubiquitin ligase complex: SKP1, RBX1, FBXW8, CUL7
  A ubiquitin ligase complex in which a cullin from the Cul7 subfamily and a RING domain protein form the catalytic core; substrate specificity is conferred by a Skp1 linker and an F-box protein. (Gene Ontology, GO_0031467)
mitochondrial chromosome: POLG2
  A chromosome found in the mitochondrion of a eukaryotic cell. (Gene Ontology, GO_0000262)
kinesin ii complex: KIF3B, KIF3A, KIFAP3
  A complex consisting of two distinct motor subunits that form a heterodimer complexed with a third non-motor accessory subunit, the kinesin associated protein or KAP; the KIF3 heterodimer interacts via its C-terminal portion with KAP, which is thought to regulate the binding of the motor to cargo membranes. (Gene Ontology, GO_0016939)
